microRNA set: UUCAUAU
Species: Rattus norvegicus
Database: miEAA, miRBase Seed family mature

microRNAs (1):
rno-miR-29b-1-5p
